# MP_ABSENT_DIENCEPHALON

Organism: Mus musculus
Source: MSigDB 2026.2.Mm, Mammalian Phenotype Ontology

absence or loss of the paired caudal parts of the prosencephalon from which the thalamus, hypothalamus, epithalamus and subthalamus are derived; these regions regulate autonomic, visceral and endocrine function, and process information directed to the cerebral cortex

Members (5):
Cnbp, Dkk1, Otx2, Shh, Ssbp3

Exact source: MP:0012517
